microRNA set: UAUAGGG
Species: Gallus gallus
Database: miEAA, miRBase Seed family mature

microRNAs (1):
- gga-miR-135a-1-3p
